Gene list: MEC1
Species: Homo sapiens
Database: Harmonizome dataset CCLE Cell Line Gene Expression Profiles
Set type: cell line
Association: gene-cell line associations by differential expression of gene across cell lines
Measurement: gene expression by microarray

High expression (511):
TLR10, PAOX, FBXW11, DNASE1L3, TLK1, DNAJB14, PI4K2B, HERPUD2, SEPTIN7, SETX, MIOS, IL18R1, LNPEP, BLNK, CHD2, ARPC5L, BCHE, CR1, HECW2, CR2, B3GNT2, DCAF17, CD53, BNIP2, GARS1,
CARF, TMA16, GPR183, LEKR1, SNX25, GTSF1L, LINC00471, NME8, CLEC4M, SP4, TLR1, FNBP1, IKZF2, CBX3P2, OR5K1, ACTR2, HELLS, RAP1A, WDR36, CCR6, CRTAM, ZNF831, IGKV4-1, IFNA2, C9orf57,
BANK1, KIF2A, NOC3L, CANX, POLK, CBLB, TLR6, ERICH3, GZMH, CD226, AICDA, TBX21, BTLA, TNFSF11, TBXT, THUMPD1, LILRB1, CCL4, LOC100505797, SMC2, ANP32B, HNRNPH1, MAP3K8, PPP1R16B, TMEM243,
SLC39A9, PTPN22, TENT2, ENTPD1, STX17, CFAP97, CREB5, PARPBP, IFI44L, CXCL9, TLR8, ASMT, C9orf43, PPP4R3B, RFX3, SLAMF6, LOC100507616, CREB1, LINC00226, SMARCA5, NIN, IL16, SEPSECS, MSL3, GNLY,
GPR15, IGHV1-69, ANKRD26, CTH, PMCH, STRBP, SAMSN1, LOC554206, LY75, FCMR, CEPT1, STK4, ST6GAL1, ATP8A1, POLR1F, DAPP1, RAD17, SP140, PPP6C, LAP3, PSPH, SETD2, PDCD4, LOC728175, DAZL,
TLR7, FFAR2, CCL22, IPO5, FOXN2, WBP2NL, KBTBD8, LOC400958, RAB8B, NHLRC2, SLC14A2, SRSF3, P2RY10, ZBTB1, IL10, CDK13, TATDN3, EIF1AY, SCLT1, PATE2, CDC42SE2, SP100, GABRA4, UFM1, ST8SIA4,
ZEB1-AS1, GZMK, AP4E1, CEP63, NUP42, TET2, GSDME, PARP11, SMG1, GPR65, PARP15, GON7, PHTF2, ADPRH, LOC100049716, WASHC4, SLC10A7, UTY, EHMT1, GCSAM, TMEM268, SELL, ARAP2, CNTRL, HCG22,
CDK17, DENND2D, CLEC4A, CLEC4C, OMA1, GIMAP8, SET, FCRL4, ERAP1, GVINP1, RSL24D1, LOC100506457, CD48, C12orf42, TRIM5, GABPA, TMEM156, RAB39B, CASP12, HNRNPC, SIKE1, HLA-DQA1, TTLL11, SART3, VHL,
ELK4, U2SURP, TRA2A, AUTS2, COL24A1, B4GALT1, LOC100130964, USP48, CDK5R1, MFN1, LOC100130950, PPTC7, GIMAP7, POU1F1, ARHGAP19, OAS2, SMARCA2, SLAMF1, EDRF1, GSTCD, DENND4A, PARG, ARHGAP9, TNFAIP8, OR51I2,
PSMA4, FAM107B, MS4A1, DNAJC3, SMC6, ZNF236, USP3, DNAJC5B, CCDC32, IL4, SP110, CYB5R4, TIFA, MASTL, ETS1, CXCR3, NT5C3A, RIF1, LINC00494, FCGR2B, ZC3H7A, OTP, AGTPBP1, ARHGAP6, NEXMIF,
STK17B, NCR3, NIPSNAP3B, ANKRD44, RILPL2, GIMAP2, SNX5, FCER2, HCG26, MIR155HG, LRRTM4, PNOC, FAM76B, DNA2, PHC3, OGA, WDR76, CENPH, PDZD9, EXOSC1, LOC100507250, IRF8, SIDT1, TMEM154, RGS1,
EVI2B, ZNF273, TRIM69, MS4A7, THEMIS2, TNFSF14, TANK, ZBTB6, TTTY10, FBXO4, LOC100507670, SPCS2, CCDC174, TPP2, ZNF37BP, P2RY12, GPCPD1, PILRA, EGOT, PSIP1, PRKCH, CNR2, NXT2, NSMCE3, KCNMB2,
LAX1, SHOC2, TAS2R16, KIF3A, SERPINB9, ZNF417, MBLAC2, MEF2C, GRAP2, SGPP1, SLC12A6, CD22, MGC16142, SUZ12, LINC00158, ABHD6, RAD50, IL2RB, RNASE6, C5orf63, CCDC117, NUCLEOLIN, GTPBP10, TREM1, ZNF780B,
TRAPPC10, LRIF1, LOC100507351, TTC9C, BPNT1, LCOR, DRAM2, OR5V1, IL18RAP, BRCA2, NETO1, PPM1K, UPF2, ZCCHC4, NIPA2, RNGTT, TIGD4, AKAP11, GLE1, UGT2B17, CR1L, BTN1A1, TUBGCP5, LTA, ZBTB11,
ATP5IF1, RBM48, GFOD1, CACNB4, PRR18, PTBP3, ZFAT, CTDSPL2, LOC284561, VAMP1, CD80, NHLRC3, GNGT2, FGD2, ABCB4, SPATA45, RBM26-AS1, PPP3R1, ZBTB32, LARP4B, PDCL, PTPN2, NUDT21, DENND11, VTI1A,
MEF2A, TSTD2, HMG20A, GPR174, TIGIT, WDHD1, LOC286370, UNC13C, ISG20, PIK3R6, SENP2, SKA1, PRF1, ARID4A, RUBCN, ZFY, DEFB129, DMXL1, LOC100507006, IKZF5, FSD1L, GIMAP6, EXOSC8, LIMD1, LAMTOR3,
APOBEC3G, NCOA3, GIMAP4, PPARGC1B, ZNF563, CAAP1, CDK14, HVCN1, EBI3, TARS1, ZBTB14, MS4A14, BAG5, HLA-DOB, LOC100506258, ABCA6, LY86, ASCC1, PLXNC1, NAPG, TSPAN33, SOS2, BUB3, CCNA2, PTPN11,
P2RY13, PATL2, PLCG2, CHI3L2, TMEM209, PYHIN1, CPSF2, ZNF804B, SLC15A4, OGT, LY86-AS1, ATF2, MITD1, LMAN1, TIAL1, SLAMF7, TM6SF1, SLC71A2, FCHSD2, TREML2, OBI1, IFNGR1, SSR1, RFC3, ERP44,
CD27, CCDC110, DGKD, CMPK1, VPS13C, ESCO2, CEP83, IFI16, COXFA4, LYSMD3, LINC00528, RNF32, ZPBP2, PTPRC, COG3, PIP4K2A, ZNF770, NOL8, LCP1, FBXO33, PLAC8, RPP30, CHRNA6, TMX1, PKHD1L1,
HCST, SF3B1, ALG10, CD300A, FAM81A, SECISBP2, NMI, ZNF41, UVRAG, TSEN15, CCAR1, POU2AF1, TBCEL, HSCB, MX1, LIG4, CDC27, PPP4R3A, MNDA, RBBP5, IGKC, PDS5B, ALOX5AP, HSPA13, RAB14,
ZNF442, SAMD9L, KRTAP4-2, LYSMD2, MED28, FYTTD1, HMGA1P4, SPOPL, HLA-DQB1, WDR17, USP9Y

Low expression (393):
MCRS1, ARF3, ADCY6, GUCA1C, RFX1, HSPBP1, PEMT, NOTCH3, FOXO3, MAPK7, PCDHB11, GABARAP, TSEN34, CREB3L3, AKIP1, DYNLL1, RAD21L1, UBQLN3, CERS5, PARL, LINC00319, SH3GL1, POMGNT2, NUDT14, NTNG1,
HGS, ACADS, UBALD1, HMCES, MLXIP, VWA1, DVL2, SLC25A22, AP2S1, CLPTM1, RUSC1, CLCN2, MROH6, PTS, STRAP, NRIP2, SSTR4, ADRM1, MYADM, LZTS2, MAP1A, CROCC, PPP2R1A, ATG101, ENHO,
LCN1, CNTNAP2, SPNS1, RCE1, TARBP2, TNMD, CRNDE, MYG1, OTUB1, CIMIP6, DAB2IP, TMED1, DOC2A, FAM89B, RHBDL1, PALM3, VAT1, NUDT15, C1QTNF4, EXOC7, PYGB, FAM3A, VPS37D, GPHN, SLC4A2,
ATXN7L1, MEA1, PRAC2, OXT, PPP1R16A, GPR27, LMF2, SHB, TTC36, CDA, ADH1C, RFNG, GBX2, GSC, CXCL14, HRC, LINC00311, CAPN5, TSKU, EDN2, MMP15, LRRTM1, LIN7B, NR2F6, DCX,
RCN3, BCL2L1, MLF2, TBCB, CPZ, MAST2, DMRT2, CDK16, NLGN2, CAPNS1, SLC52A2, BCL7C, CBARP, CYTH2, ITPKC, YIPF3, ACVR1B, EPHX1, MXI1, SLC11A2, FOXD3, ITM2B, H2AP, AAMP, HCFC1R1,
GIPC1, DNAJB1, PHLDB1, LTBP4, DUOXA1, MS4A2, SLC61A1, NECTIN2, FXR2, FUNDC1, GUCY1B2, LOC727944, LTC4S, GADD45A, LRRC1, PNPLA2, PTMS, COL17A1, TCF7L2, LOC645321, SMUG1, CST3, MAPK3, TSSC4, TVP23C,
MINK1, PAK4, FGF4, H1-10, ZDHHC9, RNF167, MBOAT7, MTSS2, HPCAL1, PTOV1, SOX8, CNTFR, PRSS33, ANKRD52, SLC48A1, B3GNT4, TMEM74B, NPB, RAI1, S100A1, AP3B2, POMT2, PTPN23, SLC33A2, OSBPL10,
HTRA3, ARHGEF16, BAD, LAMB4, COPZ1, SRGAP2, PPME1, ANKRD50, NSFL1C, SERAC1, MAP1S, FLJ32955, DAZAP2, SCN3B, USHBP1, CUEDC1, CYP2A6, CASKIN2, BDKRB2, ANKMY2, LGALS3BP, SGSM2, DDAH2, AKT1S1, ASPH,
SEMA4C, HMG20B, DCLK2, DUSP9, SVIL, AAAS, AP2M1, PCDHGA1, CST9L, SYT9, TPRA1, LOC100507547, NCKAP1, PHC2, HDAC11, ADM2, GAS2L1, IGHV3-73, NDUFS8, PHF23, CXCL17, MARVELD1, ADGRA3, MBD3L1, PRAP1,
ARHGEF40, HDGF, TUBA1C, ZNF223, NTSR1, CMTM4, CSRNP2, ATN1, BDKRB1, CHST13, SLC22A7, CRNN, IFTAP, RAB15, FADS3, SSX3, SLC7A9, PHKA1, NDRG1, PUF60, TEAD4, MXRA7, ERC1, SPATA2L, RUSC2,
NEU4, TNFRSF21, RBFOX2, PARD3, CTNS, H1-8, TXNRD2, CHD3, BZW2, PTTG1IP, RIN1, CDIPT, BMP1, ACE, PCGF2, CPTP, TNNI3, INAFM1, ETNK2, DUSP15, PHF1, CRELD1, APLP2, MAT1A, EIF5A,
MAF1, AFAP1-AS1, MTNR1B, HOXB1, FAAP20, PLXNB1, FKBP10, DYNLT1, GLB1, PRSS53, TGIF1, ATP2B4, CUL7, ATP13A2, ACADVL, POMGNT1, CMA1, EGFR, MED19, CTDNEP1, RASD2, SORT1, CCL24, MGST3, DYNC1H1,
MID1, STX3, TRIM3, TAOK2, BCAR1, ADGRL3, IRX2, PINK1, YIF1B, RDH8, ERGIC3, DUSP8, NXPH4, EIF2B4, RANBP3L, CLCN7, ARHGAP5-AS1, DCHS2, ARHGEF19, FOXP1, IFT140, KCNIP3, TSPAN13, SLITRK2, TBATA,
TMEM11, PVR, SPIRE2, GPR153, ERI3, TRIM36, LOC643923, VAMP3, GCK, ZNF865, GSS, STK39, TLE1, NMUR2, PIAS3, CISD3, KLK3, ID1, MPDU1, CRTC1, NPLOC4, RCAN3, NAA10, USP54, ADAM15,
ARHGAP23, FHIP2B, DAGLA, FZR1, TIMM22, MAF, CIAO3, ARHGAP32, CDK10, TP53I13, SBF2, GDI1, CACNB3, RHBDD3, NHSL3, CNTROB, GARIN1A, RGL2, ARFGAP1, CD276, ADI1, STUB1, SNX7, ABCC8, AHSP,
CBX8, SMCO1, PIN1P1, TRMT61A, LOC100287576, ASPG, ZNF629, MAGED2, CFAP52, PRRG1, CDKN1C, LRRC4, TSACC, BCAP31, ATP6V1B1, METRN, DDX23, MAP3K12
